Organism: Rattus norvegicus
Source: Rat Genome Database disease ontology annotations
Evidence codes: ISO sequence orthology

Genes annotated directly (1):
- Ptrhd1 (peptidyl-tRNA hydrolase domain containing 1): ISO from OMIM; ISO from ClinVar PMID:25741868

Disease: NEURODEVELOPMENTAL DISORDER WITH EARLY-ONSET PARKINSONISM AND BEHAVIORAL ABNORMALITIES
This disease is an autosomal recessive disorder characterized by delayed developmental milestones apparent in late infancy or early childhood, impaired intellectual development with learning difficulties, and behavioral abnormalities. Motor abnormalities, including parkinsonism and spasticity, usually develop in the third or fourth decades.
Identifier: DOID:9006851
Synonyms: NEDPBA; PTRHD1-RELATED DISORDER
Parent terms: is a secondary Parkinson disease; is a Neurodevelopmental Disorders
